# developmental and epileptic encephalopathy 116

Organism: Homo sapiens
Source: GenCC gene-disease validity submissions

Genes (1):
- GLUL (glutamate-ammonia ligase): strong (autosomal dominant, Ambry Genetics); strong (autosomal dominant, PanelApp Australia) PMID:16267323 PMID:21353613

Identifier: MONDO:0970945
